Structure: peritoneal component
Species: Mus musculus
Database: Alliance of Genome Resources curated wild-type expression
Identifier: EMAPA:16137
Parent terms: part of intraembryonic coelom
Child terms with annotated genes: peritoneal cavity (1); peritoneum (53); greater sac (13); omental bursa (7)
Aspect: anatomical structure

Genes expressed here (18):
- Limk1 (LIM domain kinase 1): (TS22, immunohistochemistry) PMID:21167960; (TS20, immunohistochemistry) PMID:21167960
- Fras1 (Fraser extracellular matrix complex subunit 1): (TS20, RNA in situ) PMID:12766769
- Mga (MAX gene associated): (TS13, knock-in reporter) PMID:29066359
- Emx2 (empty spiracles homeobox 2): (TS19, RNA in situ) PMID:9165114; (TS17, RNA in situ) PMID:1353865; 1 more
- Col5a2 (collagen, type V, alpha 2): (TS24, RNA in situ) PMID:1297453
- Dkk3 (dickkopf WNT signaling pathway inhibitor 3): (TS20, RNA in situ) PMID:10495270
- Alx3 (aristaless-like homeobox 3): (TS19, RNA in situ) PMID:9676189; (TS17, RNA in situ) PMID:9676189
- Tbx18 (T-box18): (TS14, RNA in situ) PMID:22252499
- Col1a1 (collagen, type I, alpha 1): (TS22, RNA in situ) PMID:1879363
- Ppp1r1a (protein phosphatase 1, regulatory inhibitor subunit 1A): (TS20, immunohistochemistry) PMID:10960791; (TS19, immunohistochemistry) PMID:10960791
- Barx1 (BarH-like homeobox 1): (TS21, RNA in situ) PMID:7669690; (TS19, RNA in situ) PMID:7669690
- Wt1 (WT1 transcription factor): (TS22, immunohistochemistry) PMID:21167960; (TS20, immunohistochemistry) PMID:21167960
- Ccbe1 (collagen and calcium binding EGF domains 1): (TS14, RNA in situ) PMID:22252499
- Cxcr2 (C-X-C motif chemokine receptor 2): (TS21, immunohistochemistry) PMID:11444905
- Hmga1 (high mobility group AT-hook 1): (TS20, RNA in situ) PMID:8957086
- Dkk2 (dickkopf WNT signaling pathway inhibitor 2): (TS20, RNA in situ) PMID:10495270
- Mfge8 (milk fat globule EGF and factor V/VIII domain containing): (TS16, RNA in situ) PMID:10960788
- Lingo1 (leucine rich repeat and Ig domain containing 1): (TS17, RNA in situ) PMID:18848646

Further genes annotated to more specific terms (52):
Abr Adam12 Adamtsl5 Aldh1a2 Angptl1 Ar Bcl6 Capn6 Cdh3 Ceacam1 Colec12 Cxcl12 Dpp4 Egr1 Ephb6 Fap Fbln2 Fmo2 Fmod Frem2 Frmd5 Il2 Itga3 Itga8 Krt19
Lrrn4 Ltbp1 Lyz2 Megf6 Muc16 Nell2 Nnat Pkdcc Podxl Ptprk Rasgrp4 Rxfp2 Sema3c Sema3d Serpinb2 Sned1 Srpx2 Stmn2 Syne2 Tgfbi Tgm2 Thbd Tm4sf5 Upk1b Upk3b
Wnt2b Zfp750
